Organism: Homo sapiens
Source: Harmonizome dataset Phosphosite Textmining Biological Term Annotations
Set type: biological term
Association: protein-biological term associations by occurrence of biological term in abstracts of publications describing phosphosite on protein
Measurement: association by text-mining

Genes (308):
CDH1, SMAD3, KLF10, CTTN, MAPK1, ABCC1, HDAC8, INCA1, PAM, SP1, RET, PPP1R2, SMYD3, CACNG2, NIFK, RGS3, AURKB, BRCA1, EPHB3, ACE, LLGL1, RACK1, EPHB1, CPEB1, GYS1,
CDC6, RPS6KB1, HTR2C, ZC3HC1, HTN1, MAP3K5, UBE2R2, GRIA4, ZBED3, POLR2A, ASAP1, LCP2, PTPN6, CDC25B, RPS6KA5, SOX9, PTPN1, SLC25A4, MARK2, RAB11FIP5, TOPBP1, GSK3A, MYBPC3, SH2B2, DDX3X,
INSR, ESPL1, GADD45GIP1, FANCG, RBBP8, TRPV6, CDK1, SH3BP2, PTK2, FEN1, PTK2B, CHEK1, SLITRK1, CTNNB1, BCR, MAPK3, AAK1, SMAD4, CDC37, PIK3AP1, PIK3C3, WNK1, RUFY1, MAP2K5, STAT5A,
EZR, PCBP1, PXN, H2AX, PIN1, PKN1, ENAH, SMAD6, DOK2, BCL2L12, CABYR, POLR2F, CD5, PPP2CA, WNK4, HABP4, LTB4R2, EIF2AK2, PTPN12, WWOX, H3C1, TEK, CDC34, FES, IL9R,
ZFP36, DBNL, HNF1A, CDCA5, PRLR, EGFR, CFL1, BECN1, CCNH, SPEN, SHC3, SKAP1, MITF, BTG1, MAPT, GTF2A1, NR4A1, SNAPIN, CCNE1, NTRK2, L1CAM, SLC12A2, MAP3K7, GRB10, PILRA,
MAP2K1, ADAP1, TBCB, NR3C1, MAF1, POLDIP3, CENPA, NFKBIA, CTPS1, DRD2, BAD, KCNJ10, SIRT1, GAB1, IRS1, ACO1, MAPK8, SYK, EIF6, PRMT3, HIF1A, PASK, GPKOW, MVB12A, ADAM22,
AQP2, EEF1A1, MAP2, SH3BP4, CDC25A, EPHB2, STX1A, CSF1R, MAPK14, JUN, MAPK8IP3, SRC, KAT7, CDC5L, CAMKK2, FOXO1, ESR1, CD28, SGK1, RIMS1, ATM, RASGRF2, TOM1L1, RAD17, HSPB1,
PLK1, ARHGAP31, CEACAM1, ARPP19, ITGB3BP, HSPB8, STX17, DPYSL2, RCAN1, SMYD2, MAVS, SULT4A1, CSNK1A1, TNFAIP1, LILRB2, CHEK2, NTRK1, MEFV, TNNI3, GRM3, PRKAA1, AURKA, WEE1, CAV1, MTMR2,
PRKAA2, DYRK1A, CDCA8, AMPH, RELA, KDR, APP, THEM4, DOK1, HDAC5, NFATC4, SPTAN1, MAP2K2, PI4KB, HDAC6, METTL1, EIF2S1, MECOM, SMC1A, MPLKIP, SMAD2, TP53RK, CREB1, DPYSL3, APIP,
PIP5K1C, MAP4K1, PDX1, STK38, PDE3B, STK4, CDK2, FANCA, PTPN3, TNNT2, ULK1, GP1BB, AKT1, TICRR, TP53, ATG13, TH, PDPK1, STAT3, PIMREG, GKAP1, IQGAP1, TTK, SSH1, CLSPN,
SUMO1, GRIN1, TUBGCP6, PAH, GTF2I, RB1, EIF5, CPAP, MED28, FYB1, CDC25C, MAP3K1, HJURP, MARK3, CYP3A4, FHOD1, PPP2R5A, STK26, GAB2, HSP90AA1, STAT5B, TK1, DDX5, PLEC, MARK1,
CDK16, MTOR, SIGLEC10, NBN, VCP, ANXA7, CILK1, SSB, APBB2, MAPKAPK3, EIF3F, MAPK7, PPP1CC, MYC, IFI16, NDC80, NSF, ABCG2, RAB3IP, NOL3, PPP1R9A, JAK2, SKAP2, TP53BP1, FLNA,
GSK3B, VDAC1, UBE2J1, BAX, LRRC7, PANX2, FGFR3, CRIP2

Set: yeast
